WAY-300581
Homo sapiens, Probes & Drugs

Targets (5):
- RORC (RAR related orphan receptor C): biochemical pActivity 4.7
- FTL (ferritin light chain): biochemical pActivity 4.3
- KMT2A (lysine methyltransferase 2A): biochemical pActivity 5.0
- AMPC: biochemical pActivity 5.0
- MEN1 (menin 1): biochemical pActivity 5.0
